# acetylcholine receptor regulator activity

Organism: Mus musculus
Source: Gene Ontology annotations
Aspect: molecular function
Evidence codes: IBA biological aspect of ancestor; IDA direct assay; IEA electronic annotation; IMP mutant phenotype; ISO sequence orthology; ISS sequence or structural similarity

Interacting (directly or indirectly) with acetylcholine receptors such that the proportion of receptors in the active form is changed.

Genes annotated directly (10):
- Agrn (agrin): enables, IDA PMID:14622576; IBA
- Lynx1 (Ly6/neurotoxin 1): enables, ISS; ISO
- Lypd6 (LY6/PLAUR domain containing 6): enables, IMP PMID:19403274; IEA
- Lypd6b (LY6/PLAUR domain containing 6B): enables, IEA; IBA; ISO
- Pate1 (prostate and testis expressed 1): enables, IDA PMID:18387948
- Pate4 (prostate and testis expressed 4): enables, ISO
- Psca (prostate stem cell antigen): enables, IBA
- Slurp2 (secreted Ly6/Plaur domain containing 2): enables, ISS; ISO
- Spdye4b (speedy/RINGO cell cycle regulator family, member E4B): enables, ISO
- Tmem35a (transmembrane protein 35A): enables, IMP PMID:26875622; IBA; ISO; IEA

Further genes annotated to more specific terms (15):
Ly6a, Ly6c2, Lypd1, Cdk5, Ly6g6d, Ly6i, Ly6e, Slurp1, Ly6g2, Ly6g6g, Ly6f, Ly6c1, Ly6g6e, Ly6h, Ly6g

Identifier: GO:0030548
Parent terms: is a neurotransmitter receptor regulator activity
Child terms with annotated genes: acetylcholine receptor activator activity (3); acetylcholine receptor inhibitor activity (15)
